MOZAVAPTAN
Homo sapiens, Probes & Drugs

Targets (10):
- ABCB11 (ATP binding cassette subfamily B member 11): biochemical pActivity 4.85
- ADRA1A (adrenoceptor alpha 1A): cellular pActivity 4.73
- AVPR1A (arginine vasopressin receptor 1A): antagonist; biochemical pActivity 6.95
- AVPR1B (arginine vasopressin receptor 1B): antagonist; biochemical pActivity 4.8
- AVPR2 (arginine vasopressin receptor 2): inverse agonist, antagonist; biochemical pActivity 7.75; cellular pActivity 7.16; drug target
- CHRM1 (cholinergic receptor muscarinic 1): cellular pActivity 4.62
- HTR1A (5-hydroxytryptamine receptor 1A): biochemical pActivity 5.24
- OPRM1 (opioid receptor mu 1): biochemical pActivity 5.61
- OXTR (oxytocin receptor): biochemical pActivity 6.18
- SLC6A4 (solute carrier family 6 member 4): biochemical pActivity 5.9
